Gene list: Intraventricular Meningioma
Species: Homo sapiens
Database: Harmonizome dataset DisGeNET Gene-Disease Associations
Link: https://www.disgenet.org/browser/0/1/0/C1334271
Set type: disease
Association: gene-disease associations curated from genetic association studies
Measurement: genetic association by data aggregation from genome-wide association and other genetic association studies

Genes (16):
- AKT1 (AKT serine/threonine kinase 1)
- ALAD (aminolevulinate dehydratase)
- BAP1 (BRCA1 associated deubiquitinase 1)
- CST3 (cystatin C)
- CSTB (cystatin B)
- CTSL (cathepsin L)
- GFAP (glial fibrillary acidic protein)
- HES1 (hes family bHLH transcription factor 1)
- MLLT10 (MLLT10 histone lysine methyltransferase DOT1L cofactor)
- NF2 (NF2, moesin-ezrin-radixin like (MERLIN) tumor suppressor)
- PGR (progesterone receptor)
- PTEN (phosphatase and tensin homolog)
- SMARCA4 (SWI/SNF related BAF chromatin remodeling complex subunit ATPase 4)
- SMARCB1 (SWI/SNF related BAF chromatin remodeling complex subunit B1)
- SMO (smoothened, frizzled class receptor)
- TERT (telomerase reverse transcriptase)
